# brucellosis

Organism: Danio rerio
Source: Alliance of Genome Resources disease annotations
Evidence codes: IEA electronic annotation

A primary bacterial infectious disease that is caused by the bacteria of the genus Brucella, when humans come in contact with contaminated animals or animal products or ingestion of infected food products. The disease has symptom fever, has symptom sweat, has symptom headache, has symptom back pain, has symptom physical weakness, has symptom joint pain and has symptom fatigue.

Associated genes (5):
- cxcl8b.3 (C-X-C motif chemokine ligand 8b, tandem duplicate 3): implicated via orthology, IEA based on CXCL8 (Hsa)
- cxcl8a (C-X-C motif chemokine ligand 8a): implicated via orthology, IEA based on CXCL8 (Hsa)
- ifng1r (interferon gamma related): marker via orthology, IEA based on IFNG (Hsa)
- ifng1 (interferon gamma 1): marker via orthology, IEA based on IFNG (Hsa)
- cxcl8b.1 (C-X-C motif chemokine ligand 8b, tandem duplicate 1): implicated via orthology, IEA based on CXCL8 (Hsa)

Identifier: DOID:11077
Synonyms: brucelloses; Cyprus fever; Cyprus fevers; Malta fever; Maltese fever; pulmonary brucelloses
Parent terms: is a primary bacterial infectious disease; is a Gram-Negative Bacterial Infections
